Organism: Homo sapiens
Source: Enrichr library Achilles fitness
Set type: genes whose shRNA knockdown changes the fitness of a cancer cell line more than in other lines
Resource: http://www.broadinstitute.org/achilles

Fitness increased (355):
ABRAXAS1, ACTL6A, ADAMTS16, ADORA2A-AS1, AKR1B10, ALDH3B1, ALDOC, AMY2B, ANKRD20A9P, AP1S3, AP2M1, AP3M1, AQP12A, ARHGAP26, ARHGEF39, ARID1B, ARL16, ARPIN-AP3S2, ARSD, ARSF, ASGR1, ATAD3C, ATP2A2, ATP5MF-PTCD1, ATXN7,
AXL, B3GAT3, BEND2, BOLA3-DT, BPTF, BTN2A3P, C1orf167, C2orf15, C6orf132, CA5B, CAMKK2, CAPZB, CCDC12, CCDC198, CCL25, CCL8, CCT6A, CD79A, CD81, CDKN1A, CHDH, CHEK1, CHI3L2, CHRNA5, CHRNB2,
CNBP, COA8, COG2, COL8A1, COPS5, COQ10B, CPN1, CPT1B, CRCP, CTR9, CYB5A, CYP20A1, CYP21A1P, CYP21A2, DCAF16, DCLRE1B, DDX4, DDX51, DERA, DGKE, DHX15, DHX33, DHX37, DKC1, DLX1,
DMC1, DNAJB13, DPYD, DTWD2, DUSP18, EAF2, EBNA1BP2, EGFEM1P, EIF2S2, EIF3E, EIF3F, EIF6, ELAVL1, ELMOD1, ELP4, EMC1, EPCIP, ERCC8, ERLIN2, F11R, FAM177A1, FAM20A, FBXW11, FBXW2, FDPSP2,
FECH, FERMT1, FIP1L1, FOXP2, FXN, GABRA3, GAREM2, GGH, GH1, GLIS1, GNA14, GNB4, GOLGA4, GPM6B, GPR143, GRHL2, GTF2H5, GUCY1B2, GUSBP1, GUSBP15, GUSBP2, GUSBP3, GUSBP9, H2BC3, HACD3,
HMGB1, HNF4G, HNRNPH2, HNRNPU, HSCB, HSDL2, HSPD1, HTT, IARS2, INE2, INSM2, IPO9, IQCC, KCNA6, KCTD3, KLHL27, KLK15, KRR1, L1TD1, LGR6, LIN28A, LIN52, LINC00102, LLPH, LOC100129518,
LOC100131257, LOC100294362, LOC100506499, LOC100507079, LOC100653061, LOC256880, LOC283299, LOC285819, LOC389834, LOC440700, LOC440704, LOC729732, LYPLA1, LYRM7, LZIC, MAN1A1, MAN1A2, MAPK1, MAPK13, MCMDC2, MCOLN2, MECR, MED14, MED28, METAP2,
METTL2A, METTL2B, MICA, MICOS10, MON1B, MRI1, MS4A6E, MTFMT, MVD, MYH7, MYH9, MYL12A, MYL12B, MYO1A, MYO3A, NAA16, NAIP, NDUFA1, NDUFAF1, NELFE, NIFK, NOTCH1, NTRK1, NUP214, NUP58,
OGG1, OIP5, OPA3, OPN4, OR52L1, P2RX7, PABIR3, PAQR5, PARVA, PCDH11Y, PCDHA8, PCDHGA5, PDCD1, PDCD4, PDE6A, PDE7B, PDP2, PFN4, PHAX, PHC3, PIP5K1C, PLA2G7, PLPPR1, PLSCR4, PLXNA4,
PMPCB, POLDIP3, POLL, POLR1B, POLRMT, PON2, POU5F1, POU5F1B, PPARG, PPM1B, PPP2R2A, PPP4R1, PQBP1, PRKDC, PRPF3, PRPF6, PRR11, PRXL2A, PSTPIP2, PTCD1, PTPN14, PXMP4, QARS, QPRT, RAB11FIP4,
RAB17, RAB27A, RAB29, RAB3B, RAB5B, RAC1, RAC3, RASL11B, RBBP5, RBM17, RBM26-AS1, RETSAT, RFC4, RFPL1S, RGL4, RNASE8, RNF138, RNF148, RNF168, RPA3, RPL36A-HNRNPH2, RPL5, RPS29, RTL10, RUBCN,
RUNDC1, SCAP, SCIN, SCN2A, SEPTIN14, SGSM1, SLA2, SLAMF1, SLAMF7, SLC10A1, SLC14A1, SLC26A6, SLC41A1, SMA4, SNRPC, SON, SOS2, SPN, SQOR, SRP19, SRP9, SRSF10, SRSF4, STKLD1, STON2,
SUB1, TAF2, TAS2R42, TAS2R5, TAS2R50, TCEA1, TCOF1, TCTN1, THNSL1, TIGAR, TIPE1, TIPE3, TLE3, TMX3, TNFRSF9, TRAF3IP2, TRIM34, TRIM51, TRIM6-TRIM34, TRIM60, TRMT9B, TSHZ1, TSIX, TTK, TTPA,
TUBGCP4, TXNDC17, UGGT1, UTP14C, UTP23, VARS1, WDR82, WDR90, WEE1, WNT4, XIST, XYLT2, YARS2, YME1L1, YWHAQ, ZBTB8A, ZCCHC3, ZFP14, ZFP36L1, ZFP90, ZG16, ZHX3, ZNF136, ZNF137P, ZNF204P,
ZNF417, ZNF44, ZNF561, ZNF829, ZRANB1

Fitness decreased (328):
ABCC13, ABL2, ABLIM1, ABLIM3, ACCS, ACTB, ACTC1, ADAMTS18, ADCY2, ADGRD2, ADGRE3, ADORA1, AFG3L1P, AGA, AGBL3, AGPAT2, AKAP9, ALDH9A1, ALG12, ANOS1, ANXA8, ANXA8L1, AP4S1, APOM, APOO,
APPBP2, AQR, ARCN1, ARL13B, ARL2-SNX15, ASPH, ATG4B, ATP6V0A4, BCL2L10, BMP7, BRD8, BTAF1, BTF3P11, BUB1B, CACNA1F, CACNA2D2, CALML3, CALML5, CAMK1, CAND1, CANX, CAPN9, CCNE2, CCNI, CCNT1,
CCR7, CCT5, CD3G, CEACAM3, CELA2B, CELSR1, CENPF, CHST1, CHST14, CLDN14, CLIP1, CLSTN2, CNGB3, COL11A1, COL5A2, COQ3, COX8A, CP, CPLANE2, CSK, CUL3, CWC22, CX3CL1, CYBRD1, CYP11B2,
CYP2C9, CYP2W1, D2HGDH, DAG1, DCLK3, DCST1, DEFA1, DEFA1B, DEFA3, DEGS2, DGKA, DMTF1, DNASE1L2, DPF2, DTX1, DUXA, E2F1, E2F3, EFHC1, ELAC2, EME1, EP300, EPHA6, EPHA8, ERF,
EXOC2, EZR, FGD5, FGFR1, FNTA, FOXA1, FOXK1, FOXK2, FXYD7, FZD8, FZD9, G6PC2, GALNS, GALNTL5, GATA4, GATAD2A, GCKR, GDF10, GMDS, GPR19, GPR27, GPR31, GPX1, GRK7, GRM5,
GRM8, GRSF1, GTPBP3, H1-7, H2AC13, H2AC18, H2AC19, H2AC20, H2AC8, H4C13, H4C9, HCN3, HECW2, HNRNPA0, HOXA10, HOXB6, HOXC13, HOXD11, HRK, HSD17B12, HSD3BP4, HSPA1B, HSPA8, HTRA4, ICAM4,
IDE, IFT27, IGF2BP1, IGF2R, IL1B, IL1R1, IL3RA, IRF2BP1, ITGA2B, ITGA4, ITGB4, ITPR3, KCNG4, KDM4E, KLK1, KLK4, KLK8, KLRB1, KRT73, KYNU, L3MBTL2, LAMA3, LANCL2, LBX1, LHX5,
LIG4, LOC390705, LOC647208, LPGAT1, LRP12, LRP3, LRP4, LY75, MAP3K4, MBD1, MBIP, MERTK, MFAP1, MLC1, MNT, MORC3, MRPS21, MS4A7, MTA1, MTG2, MXD3, MYCBP2, MYF6, MYLK3, NDUFB6,
NDUFB9, NECTIN2, NEIL2, NINJ1, NLGN1, NPHP4, NPTN, NPTX2, NR2F6, NUDT1, OC90, ODC1, OGFOD2, OLIG3, OR2S2, OR2T1, OSR2, OTX2, OXCT1, PARP12, PBX1, PCDHB11, PCDHB9, PCSK6, PDGFRA,
PDHB, PECR, PER2, PEX1, PGP, PHF11, PIK3CD, PIK3R1, PITRM1, PKD2L2, PLAGL2, PLCD3, PLCH1, PLXNB1, PMM1, POLG2, POLR1C, POLR2C, POLR2D, POLR2G, PPP3CB, PRDM12, PREPL, PRKN, PRSS12,
PSMD12, PSMD13, PTGER1, PTGER3, RAB22A, RAB40B, RAB43, RASA1, RB1, RIT1, RNASEH2A, RNF130, RNF149, RPAP1, RPGR, RPP25, RRM2, SCNN1G, SDS, SEMA5A, SEMA6D, SERPINA4, SF3B2, SGCB, SIAH3,
SIN3B, SIRT1, SIRT4, SIX6, SLC13A3, SLC16A5, SLC25A27, SLC37A2, SLC3A2, SLC6A9, SLIT2, SNRPD2, SOX14, SOX18, SPEN, SULF1, SYT3, SYT9, TBX21, TDRD9, TEAD2, TENM1, TLE5, TNK2, TRIM26,
TRIM36, TRIM41, TRIM45, TRIP12, TRPM6, TSC22D4, TSKU, TTLL4, UBAP1, UBXN6, UCHL3, UCN, UNKL, USP40, VPS37A, WWP2, XYLB, ZBTB18, ZBTB45, ZNF267, ZNF41, ZNF454, ZNF490, ZNF496, ZNF571,
ZNF576, ZNF800, ZRANB2

Gene list: NCIH660-prostate
